microRNA set: inositol diphosphate tetrakisphosphate kinase activity (GO:0052839)
Species: Homo sapiens
Database: miEAA, GO Annotations indirect mature

microRNAs (150):
- hsa-let-7b-5p
- hsa-let-7c-5p
- hsa-miR-1-3p
- hsa-miR-1207-5p
- hsa-miR-1233-5p
- hsa-miR-1245b-5p
- hsa-miR-1248
- hsa-miR-1249-5p
- hsa-miR-125a-3p
- hsa-miR-125a-5p
- hsa-miR-125b-5p
- hsa-miR-1260a
- hsa-miR-1260b
- hsa-miR-1264
- hsa-miR-1273h-5p
- hsa-miR-1296-3p
- hsa-miR-1321
- hsa-miR-1324
- hsa-miR-133a-3p
- hsa-miR-142-3p
- hsa-miR-149-3p
- hsa-miR-150-5p
- hsa-miR-152-5p
- hsa-miR-17-3p
- hsa-miR-185-5p
- hsa-miR-186-3p
- hsa-miR-188-3p
- hsa-miR-18a-3p
- hsa-miR-1914-3p
- hsa-miR-1915-3p
- hsa-miR-194-3p
- hsa-miR-30a-5p
- hsa-miR-30b-3p
- hsa-miR-30b-5p
- hsa-miR-30c-5p
- hsa-miR-30d-5p
- hsa-miR-30e-5p
- hsa-miR-3125
- hsa-miR-3127-3p
- hsa-miR-3142
- hsa-miR-3156-3p
- hsa-miR-3166
- hsa-miR-3179
- hsa-miR-3202
- hsa-miR-330-5p
- hsa-miR-342-5p
- hsa-miR-361-3p
- hsa-miR-3667-3p
- hsa-miR-3674
- hsa-miR-3675-5p
- hsa-miR-3677-5p
- hsa-miR-3679-3p
- hsa-miR-3689a-3p
- hsa-miR-3689b-3p
- hsa-miR-3689c
- hsa-miR-3916
- hsa-miR-3936
- hsa-miR-4270
- hsa-miR-4276
- hsa-miR-4281
- hsa-miR-4286
- hsa-miR-4292
- hsa-miR-4297
- hsa-miR-4306
- hsa-miR-4308
- hsa-miR-4314
- hsa-miR-4423-3p
- hsa-miR-4441
- hsa-miR-4476
- hsa-miR-4503
- hsa-miR-4510
- hsa-miR-4519
- hsa-miR-4644
- hsa-miR-4650-5p
- hsa-miR-4651
- hsa-miR-4664-5p
- hsa-miR-4667-5p
- hsa-miR-4668-3p
- hsa-miR-4700-5p
- hsa-miR-4726-3p
- hsa-miR-4728-5p
- hsa-miR-4739
- hsa-miR-4756-5p
- hsa-miR-4763-3p
- hsa-miR-4763-5p
- hsa-miR-486-3p
- hsa-miR-5192
- hsa-miR-5194
- hsa-miR-5581-5p
- hsa-miR-5693
- hsa-miR-605-5p
- hsa-miR-6073
- hsa-miR-608
- hsa-miR-6127
- hsa-miR-6129
- hsa-miR-6130
- hsa-miR-6133
- hsa-miR-615-5p
- hsa-miR-637
- hsa-miR-6499-3p
- hsa-miR-6510-3p
- hsa-miR-6721-5p
- hsa-miR-6737-5p
- hsa-miR-6738-5p
- hsa-miR-6742-5p
- hsa-miR-6747-5p
- hsa-miR-6749-3p
- hsa-miR-6754-5p
- hsa-miR-6756-3p
- hsa-miR-6756-5p
- hsa-miR-6757-3p
- hsa-miR-6758-5p
- hsa-miR-6760-5p
- hsa-miR-6764-5p
- hsa-miR-6766-5p
- hsa-miR-6777-3p
- hsa-miR-6778-5p
- hsa-miR-6779-5p
- hsa-miR-6780a-3p
- hsa-miR-6780a-5p
- hsa-miR-6782-5p
- hsa-miR-6785-5p
- hsa-miR-6791-5p
- hsa-miR-6792-5p
- hsa-miR-6797-5p
- hsa-miR-6799-5p
- hsa-miR-6812-5p
- hsa-miR-6819-5p
- hsa-miR-6840-3p
- hsa-miR-6844
- hsa-miR-6856-5p
- hsa-miR-6859-5p
- hsa-miR-6873-5p
- hsa-miR-6876-5p
- hsa-miR-6878-5p
- hsa-miR-6881-3p
- hsa-miR-6883-5p
- hsa-miR-6894-3p
- hsa-miR-7106-5p
- hsa-miR-7111-3p
- hsa-miR-7152-3p
- hsa-miR-7155-5p
- hsa-miR-744-5p
- hsa-miR-7704
- hsa-miR-7856-5p
- hsa-miR-8089
- hsa-miR-877-3p
- hsa-miR-92a-2-5p
- hsa-miR-93-5p
- hsa-miR-98-5p
